# phosphatidylinositol dephosphorylation (GO:0046856)

Organism: Rattus norvegicus
Source: miEAA, GO Annotations indirect mature

microRNAs (9):
rno-miR-212-3p rno-miR-132-3p rno-miR-144-3p rno-miR-21-3p rno-miR-26b-5p rno-miR-26a-5p rno-miR-216a-5p rno-miR-21-5p rno-miR-351-5p
